# phagophore assembly site

Organism: Candida parapsilosis CDC317
Source: Gene Ontology annotations
Aspect: cellular component
Evidence codes: IEA electronic annotation

Punctate structures proximal to the endoplasmic reticulum which are the sites where the Atg machinery assembles upon autophagy induction.

Genes annotated directly (3):
- CPAR2_207470 (uncharacterized protein): located in, IEA
- CPAR2_500310 (uncharacterized protein): located in, IEA
- CPAR2_400220 (beclin 1): located in, IEA

Identifier: GO:0000407
Synonyms: PAS
Parent terms: is a cellular anatomical structure; part of cytoplasm
